# ubiquitin ligase activator activity

Organism: Xenopus tropicalis
Source: Gene Ontology annotations
Aspect: molecular function
Evidence codes: IBA biological aspect of ancestor

Binds to and increases the activity of a ubiquitin ligase.

Genes annotated directly (3):
- fzr1 (fizzy/cell division cycle 20 related 1): enables, IBA
- cdc20b (cell division cycle 20B): enables, IBA
- cdc20 (cell division cycle 20): enables, IBA

Identifier: GO:1990757
Parent terms: is a ubiquitin-protein transferase activator activity
